Organism: Mus musculus
Source: Gene Ontology annotations
Aspect: molecular function
Evidence codes: EXP inferred from experiment; IDA direct assay; IEA electronic annotation; ISO sequence orthology

Genes annotated directly (2):
- Alox5: enables, EXP PMID:23246375; IEA; ISO
- Alox8: enables, IDA PMID:10625675; IDA PMID:10965849; EXP PMID:15558016; IDA PMID:16112079; 3 more

GO term: arachidonate 8(S)-lipoxygenase activity
Catalysis of the reaction: arachidonate + O2 = (5Z,8S,9E,11Z,14Z)-8-hydroperoxyicosa-5,9,11,14-tetraenoate.
Identifier: GO:0036403
Parent terms: is a oxidoreductase activity, acting on single donors with incorporation of molecular oxygen, incorporation of two atoms of oxygen
